Organism: Homo sapiens
Source: BloodGen3 blood transcription modules
Method: co-expression across 16 blood transcriptome conditions

Genes (33):
ALDOA, BICD2, CD151, CLEC12A, FERMT3, FPR2, FTH1P2, GNG10, GPSM3, H2AC6, HSD17B11, IL1B, LAT2, LOC440093, LRCH4, MX2, NCF2, NDUFB3, NIBAN1, NT5C2, RHBDF2, RTN3, SERPINB1, SH3GLB1, SLC16A3,
SOD2, STXBP2, TMEM154, TNFSF10, TSPO, VNN2, WARS1, WSB1

Module: M15.37 Inflammation
Module aggregate: A35
